Organism: Homo sapiens
Source: ChEA3 tissue library, retina
Content: genes co-expressed with the factor in samples of this tissue

Co-expressed genes (299):
PLEKHG1, ENKUR, HEY1, NPY5R, SFRP2, LGR5, FGF19, FZD5, SLC38A4, RNF175, COL25A1, SLIT2, RP11-166N6.3, NDST4, CDON, TTC29, KCNMB4, SPSB4, ATOH7, CCNA1, STOX2, TOX, COL2A1, CLRN1, ELOCP21,
ZIC5, TRIM71, TEX26, PLEKHG4B, CA8, S1PR3, PLEKHA8, SOX11, PTPRQ, P2RY12, RP11-166N6.1, MAN1A1, NAALAD2, JAKMIP2, ABCB11, TRIM24, CFAP95, ATP6V1B1, RP11-551L14.8, GREB1, RP11-248C1.3, POU3F1, BCL7A, KCNMB2, CLEC4F,
TEKT2, RP11-524C21.1, PURG, LRRTM3, LRRC3B, TMEM169, FAM13C, ZIC1, FRRS1L, RP11-213G2.5, POU4F2, MEIS1, GLYATL1P2, FTOP1, LRRC10B, MAPK8, PRSS45P, SMAD9, SESTD1, ADGRL2, FIGN, CEP41, SMTNL1, B3GALT1, ID4,
PLXNC1, DCLK1, NDST3, SPAG17, RP11-472F14.4, TENM3, ZIC4, ACVR2B, DLL1, OR7E28P, FIGLA, ARHGEF26, DAPL1, CD207, SKIDA1, TAFA2, PTF1A, TFDP2, AC060834.2, KCTD16, PAX6, CTC-278L1.1, TRIM45, RP11-1042B17.4, RP11-50B3.1,
ZBTB10, FGFBP3, CADPS2, MSANTD3-TMEFF1, OPRK1, KLHL1, PTPRO, NKAIN3, DLX2, SYT7, DTX4, FZD3, E2F5, DACH1, IRS4, SSBP2, RFX3, BHMT, RP11-142C4.5, FOXN4, LRP2, TMEFF1, ANO1, ZBBX, SP8,
SLC4A8, ADH1A, NPY1R, SALL4P7, ELAVL2, ZNF608, REV1, PPIEL, CLVS1, CAMK4, CNTN5, SOX2, CNTN2, LCA5, PPM1L, AF186192.5, ZIC2, RNF144A, ZBTB39, ZC3H12C, DLX1, SLC18A2, ADGRB3, SLIT1, PDE7A,
RP3-403A15.5, PGAP1, COL9A1, CAVIN4, SCUBE3, PLAG1, RNF38, RP6-24A23.6, CHD4, AC005534.6, RP11-155G14.5, KIF5C, ZNF214, RP11-553K23.2, BTNL2, RNF10P1, RP11-478C6.6, FGF9, SORCS1, CUX2, ADGRA1, ZKSCAN1, COX5BP6, ATF2, CXCR4,
NODAL, MAPK10, SRSF12, C14orf39, TMTC4, RP11-599J14.2, NASP, NHLRC3, PRSS42P, SENP7, RP11-142C4.4, CHSY3, PDCL3P5, NHLH1, NEUROG2, EGFEM1P, ELAVL4, RP11-667M19.9, RP11-488L18.6, CASD1, TAS2R6P, VAX1, AGO1, MYO16, SMARCAD1,
RCBTB2, NR2E1, ZNF22, CNR1, SLITRK5, NAP1L1, KANSL3, NWD2, EPHA6, INPP5F, PTMA, MACROH2A2, DYNLT5, AGPAT4, NHLH2, RP11-113D6.3, NKAIN2, PLEKHA1, ZNF117, CREB1, CD200, OR7E89P, PHTF1, UNC5C, HMGCR,
CCDC39, WDR48, ARL5B, NPAS3, VDAC1P12, TEX21P, NUP210P3, MAP3K7, PLCH1, ZNF518A, NRARP, MTMR9LP, DCLK2, TAS2R5, HNRNPDL, PAN3, XPR1, TPTE2P5, SMARCA5, FNDC5, SAA3P, EFNA5, SPAST, TRDMT1, BHLHE22,
ZNF660, DNAI1, CDC7, RP11-616K6.1, C11orf42, ARHGAP21, REM2, AASS, TUBB2B, EIF3EP1, SRGAP3, PCMTD1, LRRC55, PABPC1P7, CYP2C8, SLC16A9, ZDHHC11, CDC14A, ZFTA, CLVS2, MSH4, EPC2, KMT5B, KAT6B, ZNF662,
CHD7, RP4-777O23.3, CNTRL, RSPH9, TPTE2P1, TMEM178A, IFT54, EPHA5, SCN11A, PTCH1, RP3-403A15.1, LRFN5, GALNT8, SIRT1, UBXN2B, RSBN1, SCHIP1, SLF1, CPA1, FNBP1L, ENPP7P10, RP11-266K4.1, NXPH2, TAS2R10

Transcription factor: FOXI3 (forkhead box I3)
